Organism: Rattus norvegicus
Source: Rat Genome Database disease ontology annotations
Evidence codes: ISO sequence orthology

Genes annotated directly (1):
- Tanc2 (tetratricopeptide repeat, ankyrin repeat and coiled-coil containing 2): ISO from OMIM; ISO from ClinVar PMID:25741868

Disease: intellectual developmental disorder with autistic features and language delay, with or without seizures
An autosomal dominant intellectual developmental disorder that is characterized by global developmental delay, variable intellectual disability, impaired speech development, and behavioral abnormalities, most commonly on the autism spectrum and that has material basis in heterozygous mutation in the TANC2 gene on chromosome 17q23.
Identifier: DOID:0081430
Synonyms: IDDALDS; TANC2-RELATED CONDITION
Parent terms: is a autism spectrum disorder; is a autosomal dominant intellectual developmental disorder; is a epilepsy; is a Language Development Disorders
